# THAP5 (THAP domain containing 5)

Organism: Homo sapiens
Source: ChEA3 tissue library, adipose
Content: genes co-expressed with the factor in samples of this tissue

Co-expressed genes (300):
HAUS3, TMEM106B, SLC35A3, ABHD18, IREB2, RICTOR, WHAMMP2, SCYL3, TRNT1, RP11-437B10.1, PHIP, IFT88, TRIM33, CNOT7, MALT1, NHLRC2, CEP43, MIS18BP1, ICA1L, NUP43, RBM43, DCUN1D4, KRABD5, DNAJC21, SLTM,
BROX, AQR, CEP97, THUMPD1, ZBED5, APOOL, GPALPP1, GK5, PDZD8, CDC42SE2, PIK3C3, CTDSPL2, SPPL2A, PLEKHA3, SLK, RBM41, KLHL8, EPM2AIP1, NAALADL2, ZNF568, PKN2, ZNG1E, RAB21, ZNF100, ARL14EP,
KRR1, UBE2W, TTC17, ELK4, FBXL17, DR1, CNTLN, ZBTB8A, PAN3, ZNF678, SNAPC3, DCP2, IKZF5, CEBPZOS, CCDC186, CENPQ, ZDHHC2, HACE1, S100PBP, DHX36, SAR1B, HDAC9, MMS22L, RRP15, ATXN7,
ZDHHC21, ZNF836, ZNF570, ZNF639, MYO9A, TRIM38, PIAS2, NMD3, ZNF615, ATP6V0A2, KLHL7, PXMP4, GNAQ, PYGO1, SENP6, TMEM144, VPS41, ACVR2A, CD226, MIGA1, STAM2, CCDC170, HINFP, ZNF268, TBCEL,
TNFSF13B, ZNF84, NIN, EIF5A2, CCNC, TET2, POU2F1, KIN, ETNK1, ZBTB41, PIGX, MYNN, USP49, PATJ, ZNF24, ZBTB25, WDR31, TRIP11, HYCC2, SMAD5, ZNF606, KICS2, SLC41A2, C11orf58, LRRC69,
STX3, CEP57, CEP135, PUS10, RIC3, JADE1, ZNF546, SAG, TRDMT1, ZNF680, NAPG, VPS33A, EFCAB11, ZNF506, RAB33B, ZNF655, OXR1, ZNF527, FAM76A, APOBEC3D, SLC14A1, TVP23B, SRSF6, FMR1, RAP2C,
FAABTP, TBL1XR1, OTUD7B, THAP6, PDP1, MPZL3, CEP44, UBA6, UFL1, DNAJB14, MOGAT3, ZMYM5, SS18, PDE11A, SCAI, KBTBD7, TSNAX, FHIP2A, AP4S1, SENP5, ZSCAN26, ARHGEF12, PRKD3, MAP3K2, ATF2,
CBLL1, SNX27, KAT7, DZIP3, CEP41, ZNF136, NUDT6, ENPP1, PIBF1, ADNP, GTPBP10, SERPINB9, MRPS23, SIKE1, RP11-313J2.1, MYEF2, PLCE1, NAA25, ZNF284, TNFRSF13C, ZNF333, POLK, NPAS3, TMEM41A, RP11-229P13.2,
PHF14, CEP162, CDH7, UBR1, CEP290, ZNF70, ITCH, FILIP1, RO60, SLFN13, ZMYM6, FBXL4, BTBD7P1, GPATCH2, WDR36, PHC3, HOOK3, REV1, CCDC117, LIN54, SLC15A1, PPIP5K2, PRKN, GDPGP1, ZNF354C,
DAAM1, PRRG3, GPR157, TUBE1, CEP120, EXPH5, ZNF791, AFG2A, OTUD1, ZNF426, ZBTB8B, ERCC4, SREK1IP1, ZGRF1, SOCS4, FBXO21, ZNF26, PRKACB, TRIM2, LRRC4C, TOX4, SLC25A40, CYP1A2, RNF170, AKAP11,
ZNF558, ZNF431, SPATA17, LIN7C, TRIM23, FOXP2, ZFP14, SENP7, HCFC2, TYW5, ZNF652, DSTYK, MARVELD3, VHL, SCIN, SLX4IP, ANKS1B, BCLAF1, NT5DC3, UTP23, APPL1, TIAL1, RSRC1, PCDHB9, ZBTB20,
CLIP1, HEPACAM, RB1CC1, RP5-994D16.11, RAB30, RAD51C, PARD6B, ASB8, APPBP2, SMAD4, CCDC18, CPEB1, WDR43, METTL2A, VEZT, CNKSR2, RIPPLY3, PTAR1, TRMT5, ENTPD1, NPAT, CD2AP, RP11-617J18.1, SLAIN2, PPARA
